microRNA set: GO0006633 fatty acid biosynthetic process
Species: Homo sapiens
Database: miEAA, miRWalk GO mature

microRNAs (78):
- hsa-let-7b-5p
- hsa-miR-744-5p
- hsa-miR-942-5p
- hsa-miR-130b-3p
- hsa-miR-17-5p
- hsa-miR-93-5p
- hsa-miR-138-5p
- hsa-miR-26b-5p
- hsa-miR-146a-5p
- hsa-miR-140-3p
- hsa-miR-484
- hsa-miR-29c-3p
- hsa-miR-192-5p
- hsa-miR-30e-5p
- hsa-miR-24-3p
- hsa-miR-324-3p
- hsa-miR-193b-3p
- hsa-miR-186-5p
- hsa-miR-1268a
- hsa-miR-30b-5p
- hsa-miR-19a-3p
- hsa-miR-93-3p
- hsa-miR-98-5p
- hsa-miR-212-3p
- hsa-miR-652-3p
- hsa-miR-1303
- hsa-miR-423-3p
- hsa-miR-30a-5p
- hsa-miR-328-3p
- hsa-miR-148b-3p
- hsa-miR-181a-5p
- hsa-miR-1-3p
- hsa-miR-1229-3p
- hsa-miR-10a-5p
- hsa-miR-20a-3p
- hsa-let-7f-1-3p
- hsa-miR-2110
- hsa-miR-100-5p
- hsa-miR-128-3p
- hsa-miR-122-5p
- hsa-let-7d-5p
- hsa-miR-92b-3p
- hsa-miR-874-3p
- hsa-miR-215-5p
- hsa-miR-326
- hsa-miR-331-3p
- hsa-miR-149-5p
- hsa-miR-21-5p
- hsa-miR-29b-3p
- hsa-miR-222-3p
- hsa-miR-124-3p
- hsa-miR-130b-5p
- hsa-miR-99b-3p
- hsa-miR-30c-5p
- hsa-miR-27b-3p
- hsa-miR-155-5p
- hsa-miR-15a-5p
- hsa-miR-335-5p
- hsa-miR-103a-3p
- hsa-miR-16-5p
- hsa-miR-7-5p
- hsa-miR-615-3p
- hsa-miR-191-5p
- hsa-let-7e-5p
- hsa-miR-19b-3p
- hsa-miR-877-3p
- hsa-miR-182-5p
- hsa-miR-132-3p
- hsa-miR-92a-3p
- hsa-miR-185-5p
- hsa-miR-324-5p
- hsa-miR-339-5p
- hsa-miR-29a-3p
- hsa-miR-10b-5p
- hsa-miR-197-3p
- hsa-miR-455-3p
- hsa-miR-125b-5p
- hsa-miR-26a-5p
